GO0045088 regulation of innate immune response
Homo sapiens, miEAA, miRWalk GO mature

microRNAs (28):
hsa-miR-200c-3p, hsa-miR-98-5p, hsa-miR-106a-5p, hsa-miR-429, hsa-miR-92a-3p, hsa-miR-192-5p, hsa-miR-30a-5p, hsa-miR-296-3p, hsa-miR-125b-5p, hsa-miR-93-5p, hsa-miR-101-3p, hsa-miR-375-3p, hsa-miR-26b-5p, hsa-miR-145-5p, hsa-miR-34a-3p, hsa-miR-34a-5p, hsa-let-7e-5p, hsa-miR-124-3p, hsa-miR-200b-3p, hsa-miR-335-5p, hsa-miR-1-3p, hsa-miR-204-5p, hsa-miR-17-5p, hsa-miR-215-5p, hsa-miR-96-5p,
hsa-miR-383-5p, hsa-miR-181b-5p, hsa-miR-181a-5p
